Organism: Homo sapiens
Source: Probes & Drugs

Targets (6):
- RORC (RAR related orphan receptor C): biochemical pActivity 5.25
- HPGD (15-hydroxyprostaglandin dehydrogenase): biochemical pActivity 4.6
- LMNA (lamin A/C): biochemical pActivity 8.15
- ALDH1A1 (aldehyde dehydrogenase 1 family member A1): biochemical pActivity 5.3
- APOBEC3G (apolipoprotein B mRNA editing enzyme catalytic subunit 3G): biochemical pActivity 5.09
- GFER (growth factor, augmenter of liver regeneration): biochemical pActivity 4.47

Compound: ML308 Analog
